basement membrane organization
Xenopus tropicalis, Gene Ontology annotations

A process that is carried out at the cellular level which results in the assembly, arrangement of constituent parts, or disassembly of the basement membrane.

Identifier: GO:0071711
Synonyms: basement membrane organisation
Parent terms: is a extracellular matrix organization
Child terms with annotated genes: basement membrane assembly (7)
Aspect: biological process
Evidence codes: IBA biological aspect of ancestor

Genes annotated directly (1):
- phldb1 (pleckstrin homology-like domain, family B, member 1): involved in, IBA

Further genes annotated to more specific terms (7):
lamb1, lamb3, lamb4, LOC100494394, ntn4, pxdn, XB5969698
